# myopathy, lactic acidosis, and sideroblastic anemia 2

Organism: Caenorhabditis elegans
Source: Alliance of Genome Resources disease annotations
Evidence codes: IEA electronic annotation

A myopathy, lactic acidosis, and sideroblastic anemia characterized by marked phenotypic variablity in time of onset and severity of symptoms that has material basis in homozyous or compound heterozygous mutation in YARS2 on 12p11.21.

Associated genes (1):
- yars-2 (Tyrosine--tRNA ligase): implicated via orthology, IEA based on YARS2 (Hsa)

Identifier: DOID:0111186
Synonyms: MLASA2; YARS2-RELATED CONDITION; YARS2-RELATED DISORDERS
Parent terms: is a myopathy, lactic acidosis, and sideroblastic anemia
